Regulator: mmu-miR-451a (microRNA 451a)
Species: Mus musculus
Database: RegNetwork

Targets (129):
Afg3l2, Akip1, Aktip, Amigo2, Ankrd34c, Ankrd46, Ap4b1, Apc, Atp11c, Atxn7l3, Auts2, Baz2b, BC003266, Bex4, Birc6, Cab39, Cap1, Ccdc126, Ccdc192, Cdkn2d, Cnep1r1, Ctnnb1, Cxcl9, D930048N14Rik, Ddx4,
Defb20, Dlgap1, Dock4, Dusp8, Eef1a1, Egflam, Eid2, Eif4a2, Elapor1, Elovl7, Emc4, Ern1, Eva1a, Fam13c, Fign, Fli1, Gbf1, Gcc1, Gdpd2, Gmfb, Gopc, Gpr37, Gpr63, Gsc, Gusb,
Herpud1, Hnrnpa0, Hpgd, Khdc4, Khsrp, Lmbr1, Mansc1, Map4k3, Map9, Mapkbp1, Megf8, Meox2, Mex3c, Mn1, Morc4, Myc, Nae1, Nap1l5, Nfia, Nolc1, Nos2, Nr3c1, Nrip3, Nsun4, Nup160,
Oat, Odz2, Olfml3, Osm, Pcdh17, Pcdhga4, Pde4dip, Pecam1, Pif1, Plekho2, Pm20d1, Ppargc1a, Ppp2cb, Psen1, Psg29, Psmb8, Pum1, Rer1, Rft1, Rfx7, Rnf103, Rnf14, Rsrc2, S1pr1, Samd4b,
Setd5, Sfpq, Six1, Slc22a8, Slc38a9, Slc44a5, Slc8a1, Sltm, Spink2, Syne1, Taf4, Tgif1, Tmc5, Tmem26, Tmem52b, Tnfsf11, Tsen15, Ulk2, Wasf1, Wif1, Yeats4, Ythdf2, Ywhae, Ywhaz, Zbtb14,
Zfp24, Zfp449, Zfp644, Zgrf1
